Organism: Homo sapiens
Source: miEAA, NPInter mature

microRNAs (7):
- hsa-miR-125b-5p
- hsa-miR-892c-3p
- hsa-miR-214-5p
- hsa-miR-362-5p
- hsa-miR-3909
- hsa-miR-338-3p
- hsa-miR-329-3p

microRNA set: CARHSP1
